microRNA set: negative regulation of B cell proliferation (GO:0030889)
Species: Homo sapiens
Database: miEAA, GO Annotations mature

microRNAs (1):
hsa-miR-185-5p
